Compound: metyrapone
Species: Homo sapiens
Database: DSigDB
Evidence: text mining of abstracts

Genes named with it (7):
- NR3C1 (nuclear receptor subfamily 3 group C member 1): PMID 24782732, 24051033, 23225246, 24146187, 21814189, 24758222
- INS (insulin): PMID 23324090, 22516763, 21797928, 20445781, 21470989, 20439244
- SST (somatostatin): PMID 22674211, 20616508, 24683485, 20842914, 21319031, 20829630
- CYGB (cytoglobin): PMID 21327803, 20176620, 21865764, 20924385, 21910053, 21965622
- CYP2C8 (cytochrome P450 family 2 subfamily C member 8): PMID 20534725, 22788843, 21298557, 21965622, 21965622, 21965622
- POMC (proopiomelanocortin): PMID 19907141, 24639434, 23461199, 21609353, 22333290, 22252103
- CPB1 (carboxypeptidase B1): PMID 20798244, 22788843, 24167225, 21239489, 20169056, 21458468
